Organism: Mus musculus
Source: Rat Genome Database disease ontology annotations
Further genes annotated only to more specific terms: 5237
Evidence codes: EXP inferred from experiment; IDA direct assay; IMP mutant phenotype; ISO sequence orthology

Genes annotated directly (152):
- a: EXP from CTD PMID:15175105
- A930009A15Rik: ISO from CTD PMID:20195826
- Abcb1b (ATP-binding cassette, sub-family B member 1B): EXP from CTD PMID:27193730
- Abl1: ISO from CTD PMID:19233941
- Abtb3: ISO from CTD PMID:19233941
- Acot1: ISO from CTD PMID:25058030
- Adamts17: ISO from CTD PMID:19233941
- Ahr: ISO from CTD PMID:19996281
- Anxa2 (annexin A2): ISO from CTD PMID:19233941
- Anxa4: ISO from CTD PMID:19233941
- Anxa7: ISO from CTD PMID:25058030
- Apc: ISO from ClinVar PMID:25741868; ISO from CTD PMID:27064257
- Apcs: ISO from CTD PMID:20195826
- Ash1l: ISO from CTD PMID:27064257
- Asns: ISO from CTD PMID:28108177
- Atp7b: ISO from CTD PMID:11509115 | onset, ISO PMID:11509115
- Bap1: ISO from CTD PMID:25231345
- Braf: ISO from CTD PMID:17514646
- Ccdc134: ISO from CTD PMID:19233941
- Ccnd1: ISO from CTD PMID:27064257
- Ccnh: ISO from CTD PMID:30705370
- Ccr4: ISO from CTD PMID:19233941
- Cdkn1a: ISO from CTD PMID:33010264
- Cdkn1b (cyclin dependent kinase inhibitor 1B): ISO from CTD PMID:16391232
- Cdkn2a: ISO from CTD PMID:12378512
- Cdkn2b: ISO from CTD PMID:33010264
- Cgref1: ISO from CTD PMID:28108177
- Chn2: ISO from CTD PMID:19233941
- Cidea (cell death-inducing DNA fragmentation factor, alpha subunit-like effector A): ISO from CTD PMID:25058030
- Clstn2 (calsyntenin 2): ISO from CTD PMID:19233941
- Cpt1b: ISO from CTD PMID:25058030
- Crabp1: ISO from CTD PMID:19233941
- Csf2: ISO from CTD PMID:17326190
- Csf3 (colony stimulating factor 3 (granulocyte)): ISO from CTD PMID:9018096
- Ctnnb1 (catenin beta 1): ISO from CTD PMID:10467420
- Cxcl1: ISO from CTD PMID:33010264
- Cxcl3: ISO from CTD PMID:33010264
- Cyp2e1: ISO from CTD PMID:17093202
- Dact2 (dishevelled-binding antagonist of beta-catenin 2): ISO from CTD PMID:25058030
- Ddx54: ISO from CTD PMID:19233941
- Dicer1: ISO from CTD PMID:24478143
- Dpp10: ISO from CTD PMID:19233941
- Efnb2: ISO from CTD PMID:19233941
- Egln3: ISO from CTD PMID:28108177
- Esm1: ISO from CTD PMID:28108177
- Esr1: ISO from CTD PMID:16712894
- Exosc2: ISO from CTD PMID:19233941
- Fhit: ISO from CTD PMID:12112319
- Flcn: ISO from CTD PMID:19233941
- Fosb: ISO from CTD PMID:26411935
- Fst: ISO from CTD PMID:12203361
- Gadl1: ISO from CTD PMID:19233941
- Gjb1: ISO from CTD PMID:2559087
- Gnmt (glycine N-methyltransferase): ISO from CTD PMID:21137059
- Gper1: ISO from CTD PMID:30641053
- Gpx1: treatment, IDA PMID:26147624
- Gpx2: ISO from CTD PMID:28108177
- Gpx3: ISO from CTD PMID:20195826
- Grik2 (glutamate receptor, ionotropic, kainate 2 (beta 2)): ISO from CTD PMID:30705370
- Gstm1: ISO from CTD PMID:21214675
- Hcfc1: ISO from CTD PMID:19255062
- Hebp2: ISO from CTD PMID:25058030
- Herc3: ISO from CTD PMID:19233941
- Hgf: ISO from CTD PMID:8807143
- Higd2a: ISO from CTD PMID:19233941
- Hmox1: ISO from CTD PMID:17002867
- Hras (Hras proto-oncogene, GTPase): ISO from CTD PMID:10874023
- Hsdl2: ISO from CTD PMID:25058030
- Ifna1: ISO from CTD PMID:14633663
- Ift88 (intraflagellar transport 88): ISO from CTD PMID:9362446
- Igf2: ISO from CTD PMID:12127304
- Il12a: ISO from CTD PMID:17326190
- Il12b: ISO from CTD PMID:17326190
- Il2: ISO from CTD PMID:18298334
- Itih1: ISO from CTD PMID:17114358
- Jun: ISO from CTD PMID:12127263
- Kras: ISO from CTD PMID:10629081
- Krt18: ISO from CTD PMID:19409407
- Krt8: ISO from CTD PMID:19409407
- Large1: ISO from CTD PMID:19233941
- Lingo2 (leucine rich repeat and Ig domain containing 2): ISO from CTD PMID:19233941
- Ltf: ISO from CTD PMID:12079509
- Macir: ISO from CTD PMID:30705370
- Macrod2: ISO from CTD PMID:27064257
- Malat1: ISO from CTD PMID:27064257
- Mapk14: ISO from CTD PMID:17468757
- Mir148a: ISO from CTD PMID:32268151
- Mir29a: ISO from CTD PMID:21175813
- Mmp14 (matrix metallopeptidase 14 (membrane-inserted)): ISO from CTD PMID:33010264
- Msh6: ISO from ClinVar PMID:25741868
- Myc: ISO from CTD PMID:11532874
- Myo5b: ISO from CTD PMID:25058030
- Nat2: ISO from CTD PMID:19666988
- Ncor1: ISO from CTD PMID:27064257
- Ndrg1: ISO from CTD PMID:15341671
- Neat1: ISO from CTD PMID:27064257
- Nfe2l2: ISO from CTD PMID:20722399
- Nop16: ISO from CTD PMID:19233941
- Nr1h4: ISO from CTD PMID:23178280
- Nr1i3: ISO from CTD PMID:19233941
- Nudcd3: ISO from CTD PMID:19233941
- Nudt7: ISO from CTD PMID:25058030
- Oat: ISO from CTD PMID:28108177
- Pdrg1: ISO from CTD PMID:19233941
- Phgdh: ISO from CTD PMID:28108177
- Pls1: ISO from CTD PMID:17114358
- Ppara: ISO from CTD PMID:20143881
- Pparg: ISO from CTD PMID:20143881
- Prickle2: ISO from CTD PMID:19233941
- Prkce: ISO from CTD PMID:19233941
- Psma4: ISO from CTD PMID:20195826
- Pter: ISO from CTD PMID:25058030
- Ptpro: ISO from CTD PMID:19233941
- Raf1: ISO from CTD PMID:19499222
- Rtp3: ISO from CTD PMID:17693185
- Scd2: ISO from CTD PMID:12419843
- Six3 (sine oculis-related homeobox 3): ISO from CTD PMID:19233941
- Slc11a2 (solute carrier family 11 (proton-coupled divalent metal ion transporters), member 2): ISO from CTD PMID:19233941
- Slc2a1: ISO from CTD PMID:26943884
- Slc38a9: ISO from CTD PMID:19233941
- Slc40a1 (solute carrier family 40 (iron-regulated transporter), member 1): ISO from CTD PMID:21785164
- Slc66a3: ISO from CTD PMID:25058030
- Snhg11: ISO from CTD PMID:17114358
- Snx10: ISO from CTD PMID:28108177
- Spata21 (spermatogenesis associated 21): ISO from CTD PMID:19233941
- Srms: ISO from CTD PMID:19233941
- Stac3: ISO from CTD PMID:28108177
- Stat3: ISO from CTD PMID:12957465
- Stat5b: exacerbates, IMP PMID:24838184
- Tcf4: ISO from CTD PMID:19233941
- Tert: ISO from CTD PMID:27064257
- Tgfa: ISO from CTD PMID:8807143
- Tmem132d: ISO from CTD PMID:19233941
- Tnf: ISO from CTD PMID:24183702
- Tnfsf10: ISO from CTD PMID:18980244
- Tnk2: ISO from CTD PMID:19233941
- Top1: ISO from CTD PMID:30132517
- Top2a (topoisomerase (DNA) II alpha): ISO from CTD PMID:30132517
- Tox3: ISO from CTD PMID:28108177
- Trio: ISO from CTD PMID:19233941
- Trmt11: ISO from CTD PMID:30705370
- Trp53: ISO from CTD PMID:12378512
- Ttc39a: ISO from CTD PMID:17114358
- Ttll9: ISO from CTD PMID:19233941
- Ugdh: ISO from CTD PMID:17114358
- Wdr17: ISO from CTD PMID:19233941
- Wscd1: ISO from CTD PMID:19233941
- Xpa: ISO from CTD PMID:24084170
- Xpc: ISO from CTD PMID:24084170
- Yif1a: ISO from CTD PMID:19233941
- Zdhhc2: ISO from CTD PMID:25058030
- Zscan22: ISO from CTD PMID:19233941

Disease: Liver Neoplasms
Identifier: DOID:9007188
Synonyms: hepatic neoplasm; hepatic neoplasms; liver neoplasm; neoplasm of liver; neoplasm of the liver
Parent terms: is a liver disease; is a Neoplasms by Site
Child terms with annotated genes: liver cancer (5247); Experimental Liver Neoplasms (169); liver benign neoplasm (36)
